Disease: immunodeficiency 54
Species: Homo sapiens
Database: Alliance of Genome Resources disease annotations
Description: A NK cell deficiency characterized by severe intra- and extrauterine growth retardation, microcephaly, decreased numbers of CD56(dim) natural killer cells, adrenal insufficiency, and recurrent viral infections that has material basis in homozygous or compound heterozygous mutation in the MCM4 gene on chromosome 8q11.21.
Identifier: DOID:0111967
Synonyms: familial isolated natural killer cell deficiency; IMD54; natural killer cell and glucocorticoid deficiency with DNA repair defect; NKCD; NKGCD; primary immunodeficiency due to MCM4 deficiency
Parent terms: is a autosomal recessive disease; is a NK cell deficiency; is a DNA Repair-Deficiency Disorders
Evidence codes: IAGP association of genotype and phenotype

Associated genes (1):
- MCM4 (minichromosome maintenance complex component 4): implicated, IAGP
